microRNA set: NUFIP2
Species: Homo sapiens
Database: miEAA, NPInter mature

microRNAs (124):
hsa-miR-15a-3p, hsa-miR-330-3p, hsa-miR-548b-3p, hsa-miR-199a-3p, hsa-miR-3163, hsa-miR-195-3p, hsa-miR-342-3p, hsa-miR-30a-3p, hsa-miR-495-3p, hsa-miR-130b-3p, hsa-miR-520g-3p, hsa-miR-520h, hsa-miR-23c, hsa-miR-561-3p, hsa-miR-4429, hsa-miR-139-3p, hsa-miR-493-3p, hsa-miR-4295, hsa-miR-29b-2-5p, hsa-miR-320a-3p, hsa-miR-3666, hsa-miR-145-3p, hsa-miR-193b-3p, hsa-miR-181c-3p, hsa-miR-320b,
hsa-miR-96-3p, hsa-miR-552-3p, hsa-miR-200b-3p, hsa-miR-30d-3p, hsa-miR-744-3p, hsa-miR-503-5p, hsa-miR-338-3p, hsa-miR-1271-5p, hsa-miR-548h-5p, hsa-miR-18b-3p, hsa-miR-874-3p, hsa-miR-301b-3p, hsa-miR-31-3p, hsa-miR-559, hsa-miR-199b-3p, hsa-miR-548v, hsa-miR-23b-3p, hsa-miR-217-5p, hsa-miR-3180-3p, hsa-miR-519d-3p, hsa-miR-365a-3p, hsa-miR-130a-3p, hsa-miR-30c-1-3p, hsa-miR-454-3p, hsa-miR-18a-3p,
hsa-miR-3129-5p, hsa-miR-548a-5p, hsa-miR-19a-3p, hsa-miR-656-3p, hsa-miR-6835-3p, hsa-miR-181d-5p, hsa-miR-152-3p, hsa-miR-186-3p, hsa-miR-20a-3p, hsa-miR-582-3p, hsa-miR-3065-3p, hsa-miR-23a-3p, hsa-miR-16-1-3p, hsa-miR-30e-3p, hsa-miR-320c, hsa-miR-29a-3p, hsa-miR-568, hsa-miR-5195-3p, hsa-miR-1252-5p, hsa-miR-6838-5p, hsa-miR-526b-3p, hsa-miR-5688, hsa-miR-148b-3p, hsa-miR-181a-3p, hsa-miR-425-3p,
hsa-miR-548i, hsa-miR-15b-3p, hsa-miR-151b, hsa-miR-17-3p, hsa-miR-548j-5p, hsa-miR-148a-3p, hsa-miR-26a-2-3p, hsa-miR-365b-3p, hsa-miR-20b-3p, hsa-miR-181b-5p, hsa-miR-4735-3p, hsa-miR-106b-3p, hsa-miR-320d, hsa-miR-19b-1-5p, hsa-miR-4282, hsa-miR-10b-3p, hsa-miR-548w, hsa-miR-760, hsa-miR-30b-3p, hsa-miR-106a-3p, hsa-miR-219a-1-3p, hsa-miR-200c-3p, hsa-miR-628-3p, hsa-miR-449c-3p, hsa-miR-497-3p,
hsa-miR-205-5p, hsa-miR-92a-1-5p, hsa-miR-429, hsa-miR-153-3p, hsa-miR-34b-3p, hsa-miR-140-3p, hsa-miR-424-3p, hsa-miR-375-3p, hsa-miR-329-3p, hsa-miR-362-3p, hsa-miR-548c-3p, hsa-miR-548d-3p, hsa-miR-211-5p, hsa-miR-182-3p, hsa-miR-193a-3p, hsa-miR-328-3p, hsa-miR-6807-3p, hsa-miR-101-3p, hsa-miR-155-3p, hsa-miR-204-5p, hsa-miR-4262, hsa-miR-29c-3p, hsa-miR-301a-3p, hsa-miR-93-3p
